# galactosylceramide metabolic process

Organism: Homo sapiens
Source: miEAA, miRPathDB GO Biological process mature

microRNAs (2):
- hsa-miR-155-5p
- hsa-miR-210-3p
